Organism: Homo sapiens
Source: BloodGen3 blood transcription modules
Method: co-expression across 16 blood transcriptome conditions

Genes (16):
ANGEL1 DHX30 EPHX2 FBXL16 GPSM1 HS.348844 RPL37 SFI1 SMDT1 SNRNP200 TMEM8B URGCP ZNF134 ZNF260 ZNF500 ZNF558

Module: M15.114
Module aggregate: A1
